Prenatal Lethality Prior To Heart Atrial Septation (MP:0013294)
Mus musculus, Enrichr library KOMP2 Mouse Phenotypes 2022

Set type: genes associated with a phenotype
Resource: https://www.mousephenotype.org/

Genes (109):
Alad, Alg6, Ankmy2, Armc7, Atp1b1, Atxn10, Brap, Cacna1c, Cdan1, Chmp6, Cox20, Cox5b, Cpsf3, Crispld2, Ctbp2, Ctr9, Cwc22, Ddi2, Ddx24, Ddx6, Dennd1a, Dennd4c, Denr, Dhodh, Dhx33,
Dnajc8, Dpm1, Dsp, Dusp12, Dync2i1, Eng, Erg, Fam32a, Fgd5, Fhod3, Fitm2, Gapvd1, Gne, Got2, Gpx3, Hdgfl1, Hyls1, Iars2, Ino80c, Kif3b, Mab21l2, Mapkap1, Mettl14, Mrps5, Mtf1,
Mthfd2, Myh10, Naa25, Naa50, Nans, Ndrg3, Nelfa, Nsa2, Nubpl, Nufip1, Orc1, Otulin, Paics, Pak1ip1, Pam16, Pcnp, Pdcd2, Pdss1, Pigl, Pkmyt1, Pold3, Polr1b, Prpf39, Rasa3, Rbbp4,
Rbm22, Riok2, Rnf20, Rnf31, Rttn, Sfmbt2, Shox2, Smg5, St14, Stk11ip, Sugp1, Tbx20, Tedc1, Tgds, Tnnc1, Togaram1, Top2a, Traf7, Trappc1, Ttbk2, Ttc7b, Ubc, Ube2f, Ubtf, Ufsp2,
Vcan, Vps33a, Wdr59, Wrap53, Xpo1, Xpo5, Zc3h11a, Zc3h13, Zc3h4
